axonal growth cone
Gallus gallus, Gene Ontology annotations

The migrating motile tip of a growing nerve cell axon.

Identifier: GO:0044295
Synonyms: axon growth cone
Parent terms: is a growth cone
Aspect: cellular component
Evidence codes: IBA biological aspect of ancestor; IDA direct assay; IEA electronic annotation; ISS sequence or structural similarity

Genes annotated directly (5):
- L1CAM (L1 cell adhesion molecule): located in, IDA (part of motor neuron) PMID:18039974
- MYO10L (myosin-X-like): is active in, IBA
- FLRT3 (fibronectin leucine rich transmembrane protein 3): located in, ISS; IEA
- NRP1 (neuropilin 1): located in, IDA (part of spinal cord lateral motor column; part of motor neuron; part of spinal cord medial motor column; part of motor neuron) PMID:18039974
- OLFM1 (olfactomedin 1): located in, ISS

Genes annotated directly: is active in, IBA | located in, IEA (4):
COBL GPM6A MYO9A SHTN1

Genes annotated directly: located in, IEA (4):
C9orf72, HSP90AB1, KIF21A, TRPV2
